# protein-glycine ligase activity, elongating

Organism: Rattus norvegicus
Source: Gene Ontology annotations
Aspect: molecular function
Evidence codes: IBA biological aspect of ancestor; ISO sequence orthology; ISS sequence or structural similarity

Catalysis of the posttranslational transfer of one or more glycine residues to a glycine residue covalently attached to the gamma-carboxyl group of a glutamate residue on a target protein, resulting in the elongation of a polyglycine side chain.

Genes annotated directly (1):
- Ttll10 (tubulin tyrosine ligase like 10): enables, ISS; IBA; ISO

Identifier: GO:0070737
Synonyms: protein glycylase activity, elongating
Parent terms: is a protein-glycine ligase activity
